KRT6A (Homo sapiens): relations recorded in curated interaction databases

KRT6A interacts with AAR2 (BioGRID) [PMID 28515276]; ADGRG2 (HPRD) [PMID 15174051]; ADRA1B (HPRD) [PMID 15174051]; AGA (HPRD) [PMID 15174051]; AHSG (HPRD) [PMID 15174051]; ALB (IntAct/BioGRID/HPRD) [PMID 15174051]; AMPD3 (HPRD) [PMID 15174051]; AP1M1 (HPRD) [PMID 15174051]; AP2M1 (BioGRID) [PMID 19380743]; AP4E1 (HPRD) [PMID 15174051]; APOA1 (HPRD) [PMID 15174051]; APOA2 (HPRD) [PMID 15174051]; APOA4 (HPRD) [PMID 15174051]; APOC1 (HPRD) [PMID 15174051]; APOC2 (HPRD) [PMID 15174051]; APOC3 (HPRD) [PMID 15174051]; APOE (HPRD) [PMID 15174051]; ATM (HPRD) [PMID 15174051]; BBC3 (HPRD) [PMID 15174051]; BEX2 (IntAct/BioGRID) [PMID 32296183]; CABLES1 (HPRD) [PMID 15174051]; CAMTA1 (HPRD) [PMID 15174051]; CBL (BioGRID) [PMID 19380743]; CCDC8 (BioGRID) [PMID 24711643]; CCDC85B (IntAct/BioGRID/HPRD) [PMID 16189514].
KRT6A interacts with CDC45 (HPRD) [PMID 15174051]; CDCP1 (HPRD) [PMID 15174051]; CEP44 (HPRD) [PMID 15174051]; CFB (HPRD) [PMID 15174051]; CFD (HPRD) [PMID 15174051]; CFH (HPRD) [PMID 15174051]; CFTR (IntAct) [PMID 31324722, 36012204]; CHD3 (BioGRID) [PMID 28977666]; CHD4 (BioGRID) [PMID 28977666]; CHKB (HPRD) [PMID 15174051]; CLCA2 (HPRD) [PMID 15174051]; CNOT1 (HPRD) [PMID 15174051]; COPS5 (IntAct/BioGRID) [PMID 21145461]; CRB1 (HPRD) [PMID 15174051]; CRK (BioGRID) [PMID 19380743]; CROT (HPRD) [PMID 15174051]; CST3 (HPRD) [PMID 15174051]; CTSL (HPRD) [PMID 15174051]; CUL1 (IntAct/BioGRID) [PMID 21145461]; CUL2 (IntAct/BioGRID) [PMID 21145461]; CUL5 (IntAct/BioGRID) [PMID 21145461]; CYLD (BioGRID) [PMID 27591049]; DCD (HPRD) [PMID 15174051]; DDX39B (BioGRID) [PMID 32989256]; DDX3X (BioGRID) [PMID 34445801].
KRT6A interacts with DERL1 (HPRD) [PMID 15174051]; DGKG (HPRD) [PMID 15174051]; DICER1 (HPRD) [PMID 15174051]; DIRAS2 (BioGRID) [PMID 35173535]; DMD (HPRD) [PMID 15174051]; DSP (DIP/HPRD) [PMID 7525601]; EED (BioGRID) [PMID 24457600]; EFTUD2 (BioGRID) [PMID 28515276]; EGFR (IntAct) [PMID 15657067]; EIF3F (BioGRID) [PMID 31527668]; EMC8 (IntAct/BioGRID) [PMID 22119785]; EPS15 (BioGRID) [PMID 19380743]; EZH2 (BioGRID) [PMID 36517590]; F2 (HPRD) [PMID 15174051]; F7 (HPRD) [PMID 15174051]; FASTKD3 (BioGRID) [PMID 32877691]; FBP1 (BioGRID) [PMID 32041737]; FGA (HPRD) [PMID 15174051]; FGD5 (BioGRID) [PMID 33762435]; FHIP2A (IntAct) [PMID 34882091]; FN1 (HPRD) [PMID 15174051]; FZR1 (BioGRID) [PMID 33306668]; GABARAPL1 (IntAct) [PMID 20562859]; GABARAPL2 (IntAct) [PMID 20562859]; GABBR1 (HPRD) [PMID 15174051].
KRT6A interacts with GARIN5B (HPRD) [PMID 15174051]; GCN1 (HPRD) [PMID 15174051]; GEM (IntAct/BioGRID) [PMID 32296183]; GFAP (HPRD) [PMID 15174051]; GJC2 (HPRD) [PMID 15174051]; GOLGA2 (IntAct/BioGRID) [PMID 25416956, 25910212, 26871637, 31515488]; GRAP2 (HPRD) [PMID 15174051]; GRB2 (BioGRID) [PMID 19380743]; GSN (HPRD) [PMID 15174051]; HDAC2 (BioGRID) [PMID 30737378]; HDAC6 (BioGRID) [PMID 35676659]; HEXIM1 (BioGRID) [PMID 29845934]; HGS (IntAct/BioGRID) [PMID 25416956, 26871637]; HNRNPA1 (BioGRID) [PMID 25324306]; HP (HPRD) [PMID 15174051]; HPX (HPRD) [PMID 15174051]; IGDCC4 (HPRD) [PMID 15174051]; IGHG1 (IntAct/HPRD) [PMID 15174051]; IGKC (HPRD) [PMID 15174051]; IQCB1 (BioGRID) [PMID 21565611]; ITGA2 (HPRD) [PMID 15174051]; ITGA4 (BioGRID) [PMID 22623428]; ITGB5 (HPRD) [PMID 15174051]; ITIH1 (HPRD) [PMID 15174051]; JARID2 (HPRD) [PMID 15174051].
KRT6A interacts with KBTBD4 (BioGRID) [PMID 33417871]; KCNMA1 (HPRD) [PMID 15174051]; KDM1A (IntAct/BioGRID) [PMID 23455924]; KIFC3 (IntAct/BioGRID) [PMID 25416956, 25910212, 32296183]; KLK3 (HPRD) [PMID 15174051]; KRT1 (HPRD) [PMID 15174051]; KRT10 (HPRD) [PMID 15174051]; KRT13 (IntAct/BioGRID/HPRD) [PMID 15174051, 25416956, 25910212, 31515488, 32296183]; KRT14 (HPRD) [PMID 15174051]; KRT15 (IntAct/BioGRID/HPRD) [PMID 16189514, 25416956, 25910212, 26871637, 31515488, 32296183]; KRT16 (IntAct/BioGRID/HPRD) [PMID 15174051, 32296183]; KRT17 (IntAct/BioGRID/HPRD) [PMID 16189514, 31515488]; KRT18 (IntAct/BioGRID) [PMID 32296183]; KRT19 (IntAct/BioGRID) [PMID 32296183]; KRT25 (IntAct/BioGRID) [PMID 32296183]; KRT26 (IntAct/BioGRID) [PMID 32296183]; KRT27 (IntAct/BioGRID) [PMID 32296183]; KRT28 (IntAct/BioGRID) [PMID 32296183]; KRT31 (IntAct/BioGRID) [PMID 25416956, 25910212, 32296183]; KRT34 (IntAct/BioGRID) [PMID 32296183]; KRT35 (IntAct/BioGRID) [PMID 32296183]; KRT36 (IntAct/BioGRID) [PMID 32296183]; KRT38 (IntAct/BioGRID) [PMID 25416956, 25910212, 29892012, 31515488, 32296183]; KRT40 (IntAct/BioGRID) [PMID 25416956, 25910212, 26871637, 32296183]; KRT5 (HPRD) [PMID 15174051].
KRT6A interacts with KRT6B (HPRD) [PMID 15174051]; KRT9 (HPRD) [PMID 15174051]; LARP7 (BioGRID) [PMID 29845934]; LAT (HPRD) [PMID 15174051]; LATS1 (BioGRID) [PMID 35941108]; LDB3 (HPRD) [PMID 15174051]; LGR4 (BioGRID) [PMID 24639526]; LMNA (BioGRID) [PMID 24623722]; LRRK2 (IntAct) [PMID 31046837]; MAPT (IntAct) [PMID 35063084]; MEPCE (BioGRID) [PMID 29845934]; METTL3 (IntAct/BioGRID) [PMID 29507755]; MIA2 (HPRD) [PMID 15174051]; MINDY4 (BioGRID) [PMID 29795372]; MTUS2 (BioGRID) [PMID 26871637]; MYC (BioGRID) [PMID 35013218]; MYCN (BioGRID) [PMID 35013218]; MYL4 (HPRD) [PMID 15174051]; NCALD (IntAct/BioGRID) [PMID 32296183]; NCOA3 (HPRD) [PMID 15174051]; NLRC4 (HPRD) [PMID 15174051]; NPHS1 (HPRD) [PMID 15174051]; NUP62 (IntAct/BioGRID) [PMID 32296183]; NUPR1 (BioGRID) [PMID 32780723]; OBSL1 (BioGRID/HPRD) [PMID 15174051, 31343991].
KRT6A interacts with OR2T6 (HPRD) [PMID 15174051]; OR3A2 (HPRD) [PMID 15174051]; OR8D2 (HPRD) [PMID 15174051]; P4HB (IntAct) [PMID 32814053]; PALB2 (HPRD) [PMID 15174051]; PAN2 (BioGRID) [PMID 23398456]; PCDH1 (HPRD) [PMID 15174051]; PCED1B (HPRD) [PMID 15174051]; PDE4B (HPRD) [PMID 15174051]; PDZRN4 (HPRD) [PMID 15174051]; PEG3 (HPRD) [PMID 15174051]; PER2 (BioGRID) [PMID 35122331]; PF4V1 (HPRD) [PMID 15174051]; PHGDH (BioGRID) [PMID 36147463]; PIAS1 (BioGRID) [PMID 34537242]; PLA2G4F (HPRD) [PMID 15174051]; PLAG1 (HPRD) [PMID 15174051]; POGZ (IntAct/BioGRID) [PMID 26949739]; POU6F2 (HPRD) [PMID 15174051]; PPBP (HPRD) [PMID 15174051]; PPP1R14B (BioGRID) [PMID 36484700]; PPP2R2B (IntAct) [PMID 19156129]; PRG4 (HPRD) [PMID 15174051]; PRPF8 (BioGRID) [PMID 28515276]; PRSS3 (HPRD) [PMID 15174051].
KRT6A interacts with PTMA (BioGRID) [PMID 30719818]; QTRT2 (HPRD) [PMID 15174051]; RAF1 (BioGRID) [PMID 36244648]; RANBP2 (HPRD) [PMID 15174051]; RANBP3 (HPRD) [PMID 15174051]; RESF1 (HPRD) [PMID 15174051]; RLF (HPRD) [PMID 15174051]; RNF208 (BioGRID) [PMID 31862882]; RNF31 (BioGRID) [PMID 27545878]; RNF8 (BioGRID) [PMID 35831895]; RPS6KB2 (BioGRID) [PMID 25324306]; RYR2 (HPRD) [PMID 15174051]; SACS (HPRD) [PMID 15174051]; SCAF1 (HPRD) [PMID 15174051]; SCN5A (HPRD) [PMID 15174051]; SEC61B (HPRD) [PMID 15174051]; SEMA6C (HPRD) [PMID 15174051]; SERPING1 (HPRD) [PMID 15174051]; SETX (HPRD) [PMID 15174051]; SGO2 (HPRD) [PMID 15174051]; SGTA (IntAct/BioGRID) [PMID 25416956]; SH3BP5 (HPRD) [PMID 15174051]; SHC1 (BioGRID) [PMID 19380743]; SLA2 (HPRD) [PMID 15174051]; SLC16A11 (IntAct) [PMID 28666119].
KRT6A interacts with SLC1A5 (HPRD) [PMID 15174051]; SLC25A13 (HPRD) [PMID 15174051]; SLC9A8 (HPRD) [PMID 15174051]; SMARCB1 (IntAct/BioGRID) [PMID 27229929]; SORBS3 (HPRD) [PMID 15174051]; SPAST (HPRD) [PMID 15174051]; SPATA31A7 (HPRD) [PMID 15174051]; ST13 (HPRD) [PMID 15174051]; STAU1 (BioGRID) [PMID 36232890]; TCHP (BioGRID/HPRD) [PMID 15731013, 15731017]; TENT4B (BioGRID) [PMID 26496610]; TFCP2 (BioGRID) [PMID 31501420]; TFIP11 (IntAct/BioGRID) [PMID 25416956, 25910212, 31515488]; THRAP3 (HPRD) [PMID 15174051]; TIAM1 (HPRD) [PMID 15174051]; TLN2 (HPRD) [PMID 15174051]; TMEM115 (HPRD) [PMID 15174051]; TNIP2 (BioGRID) [PMID 27609421]; TRAPPC11 (HPRD) [PMID 15174051]; TRIM23 (IntAct/BioGRID) [PMID 25416956, 25910212]; TRIM37 (BioGRID) [PMID 33194618]; TRIM54 (IntAct/BioGRID) [PMID 25416956, 25910212, 31515488, 32296183]; TRIM67 (BioGRID) [PMID 36215168]; TSC22D1 (HPRD) [PMID 15174051]; TSGA10 (BioGRID) [PMID 26871637].
KRT6A interacts with TTN (HPRD) [PMID 15174051]; TTPAL (HPRD) [PMID 15174051]; TTR (HPRD) [PMID 15174051]; TXLNB (IntAct/BioGRID) [PMID 32296183]; UBASH3B (BioGRID) [PMID 19380743]; UBQLN2 (IntAct/BioGRID) [PMID 32296183]; UCHL3 (BioGRID) [PMID 30559450]; VCAM1 (IntAct) [PMID 22623428]; VCP (BioGRID) [PMID 35562734]; WASHC3 (IntAct/BioGRID/HPRD) [PMID 16189514]; WTAP (IntAct/BioGRID) [PMID 29507755]; YAP1 (BioGRID) [PMID 31501420]; ZNF232 (HPRD) [PMID 15174051]; ZNF292 (HPRD) [PMID 15174051]; ZRANB1 (BioGRID) [PMID 35944360]; ZUP1 (BioGRID) [PMID 29563501].